Transcription factor: LHX9 (LIM homeobox 9)
Species: Homo sapiens
Database: ChEA3 tissue library, endocrine glands
Content: genes co-expressed with the factor in samples of this tissue

Co-expressed genes (300):
RHOXF2 BST1 FAR2P3 TNNT2 EIF3EP2 AC013262.1 DDX50P1 RPL31P50 PCDHGA5 KIAA1210 PLEKHS1 ACOXL RP11-805L22.2 NPM3 BRIP1 CLSPN SLC35B4 ZNF157 MARCKSL1P2 ING2 FBXW12 GALNTL5 KHDC1 ADAM3A GPATCH11
TECRP1 ATP8B5P TTLL9 C1orf146 AC005740.3 RPL12P7 RP11-465I4.3 CLVS1 NPHS2 HCN1 AC005077.7 PLPPR4 NCF4 RPL12P26 RP11-510I6.2 NR2E1 EIF4BP2 PRR7 RP11-603K19.1 PDZD7 MALRD1 ZC3H12D RPP21 UGT1A1 ISLR2
RP11-153I24.5 NAGK PLAC9 RPH3A GSG1 HSD17B7 CIBAR1P2 PDSS2 NR1I3 PLA2G4E RPL7P9 PLPPR2 CNTLN WFDC8 SLC68A1 PINLYP NANP FAM27E3 ZNF268 FFAR2 RP11-646D13.1 CREG2 SPATA32 CFAP206 CEP112
CIART C20orf144 DFFA C12orf43 ZNF8 SLIRP-OT1 SLC9A4 RP11-169L17.3 ZNF576 SLC8B1 PARP11 CCL15 HEATR5B NOL9 TMEM119 MS4A7 RPL10P3 RPL34P31 GNG7 P2RX5-TAX1BP3 NALCN FAM227B RP11-77I22.4 SHOX CDYL
APBA2 FAM86DP BCORP1 IGFLR1 MIDEAS SERAC1 PAEP CYP8B1 GPR82 QPCTL PARPBP MNS1 GRM6 MICB MYO3B STOML1 FANCC CDH7 CDH18 GCSHP5 TRIM39 TMEM169 SLC35F1 FCN1 ZNF260
CATSPERB GCSH NIFKP4 IQANK1 AL049794.1 RPL12P1 AC007679.1 ISG20 ACTR10 AC136289.1 ANKS3 SCNM1 RPP14 RNF121 INSYN1 LRAT TENT4B KCNAB3 ACSM2B AGMO DCLRE1C RP11-333E13.4 KLHDC8B PPIAP11 HVCN1
BRD4 SPECC1L-ADORA2A SLC60A1 HSD17B1 CFAP299 CD27 RPL34P27 BCL11A RP11-621K7.1 RP11-44M6.3 ZNF724 HAX1 ZNF674 INPP5E VWA5B1 SLC36A3 RP11-354K4.1 FARSB NUP43 AARS2 TECR ZNF880 NTAN1 LIN28B AJUBA
CDKL5 GS1-184P14.2 RP5-928E24.4 KLF8 SLITRK2 CMBL MYADML KCNE3 SFXN1 ZNF540 LRRIQ1 POLA2 KLHL6 ATAD3C MKNK1 PPP1R27 PFAS CYP2B6 POLR1D BCDIN3D DGKB ZNF876P ITGAD ATP1B2 LZTS2
CSF3R RP4-569D19.5 MTHFD2P1 THAP9 TTLL7 PPID RPL7P23 PIGBOS1 TRMT2B NPM1P40 SPPL3 ZCCHC9 AACS CTC-479C5.12 SLC44A5 RP11-570L14.1 DTD2 ZC3H8 SRARP Z97634.3 ARFRP1 NEUROD2 ATP5MJ CORO2A ZNF843
GP2 EXPH5 NSUN3 MECR LRRC69 LIPH IRAK1BP1 SAG RP11-331G2.6 RNASEK-C17orf49 GPR85 NUDT7 TANGO2 ZNF570 RP11-51O6.1 MED15P9 PRRT2 MIX23 METTL2A TTC39C MTBP RP11-846F4.6 TJP1 HACE1 ZNF212
MORN3 DNAH17 SLC35E2A ZNF26 XPNPEP3 CHCHD1 MSH5 GPM6A RNASEK ATP6V0A2 CFAP74 BTN3A2 H2BC26 TYW2 CTC-281F24.3 WDR59 IGHVII-30-43 RGMA ZYG11A PAN3 FAM124A CTD-2521M24.4 NME6 ATP5MC2 LYPD3
SCIMP ZBTB8B RP11-24B13.2 ZNF302 ZNF66 MYO18A RDH13 XKR4 MINAR2 NIPAL1 LETM2 ATP1A4 GABPB2 RPS26P4 PSPN AC009237.8 DRC9 PACS2 SKINT1L PDLIM2 RERG RBM22P2 NAPG MIXL1 MARCHF8
